Organism: Gallus gallus
Source: Gene Ontology annotations
Aspect: biological process
Evidence codes: IEA electronic annotation

Genes annotated directly (1):
- RANBP3L (RAN binding protein 3 like): involved in, IEA

GO term: mesenchymal cell differentiation involved in bone development
The process in which relatively unspecialized cells acquire specialized structural and/or functional features that characterize the mesenchymal cells of bone as it progresses from its formation to the mature state.
Identifier: GO:1901706
Parent terms: is a mesenchymal cell differentiation; part of bone development
